Organism: Mus musculus
Source: miEAA, GO Annotations indirect mature

microRNAs (74):
mmu-let-7b-5p, mmu-let-7e-5p, mmu-miR-1195, mmu-miR-1199-5p, mmu-miR-126a-5p, mmu-miR-129-1-3p, mmu-miR-129-2-3p, mmu-miR-136-5p, mmu-miR-139-5p, mmu-miR-17-5p, mmu-miR-181a-5p, mmu-miR-1843a-5p, mmu-miR-1843b-5p, mmu-miR-1896, mmu-miR-1912-3p, mmu-miR-1933-3p, mmu-miR-1934-5p, mmu-miR-193a-3p, mmu-miR-193b-3p, mmu-miR-19b-3p, mmu-miR-203-3p, mmu-miR-27a-3p, mmu-miR-27a-5p, mmu-miR-297a-5p, mmu-miR-297b-5p,
mmu-miR-297c-5p, mmu-miR-298-5p, mmu-miR-301b-3p, mmu-miR-3057-5p, mmu-miR-3064-5p, mmu-miR-3066-5p, mmu-miR-3082-5p, mmu-miR-3085-3p, mmu-miR-3089-5p, mmu-miR-3097-3p, mmu-miR-3099-3p, mmu-miR-324-3p, mmu-miR-339-3p, mmu-miR-340-5p, mmu-miR-3470a, mmu-miR-3473c, mmu-miR-363-5p, mmu-miR-434-3p, mmu-miR-453, mmu-miR-466d-5p, mmu-miR-466i-3p, mmu-miR-466i-5p, mmu-miR-466k, mmu-miR-466l-3p, mmu-miR-466l-5p,
mmu-miR-5103, mmu-miR-511-3p, mmu-miR-5119, mmu-miR-5135, mmu-miR-546, mmu-miR-582-5p, mmu-miR-592-5p, mmu-miR-665-3p, mmu-miR-669f-3p, mmu-miR-669n, mmu-miR-675-3p, mmu-miR-688, mmu-miR-706, mmu-miR-709, mmu-miR-717, mmu-miR-758-3p, mmu-miR-759, mmu-miR-764-3p, mmu-miR-7a-5p, mmu-miR-7b-5p, mmu-miR-804, mmu-miR-871-5p, mmu-miR-876-5p, mmu-miR-878-3p

microRNA set: negative regulation of nitric oxide biosynthetic process (GO:0045019)
